Gene list: selenoamino acid metabolism
Species: Homo sapiens
Database: Harmonizome dataset KEGG Pathways
Set type: pathway
Association: protein-pathway associations from curated pathways
Measurement: association by literature curation

Genes (26):
PAPSS1 SEPHS1 PRMT3 PRMT7 SEPHS2 MARS1 METTL2B MAT1A LCMT1 MAT2B MARS2 AHCY LCMT2 GGT1 PRMT5 PAPSS2 PRMT6 CTH SCLY PRMT2 CARM1 CBS BUD23 PRMT8 HEMK1
METTL6
